Organism: Mus musculus
Source: miEAA, miRWalk GO mature

microRNAs (15):
mmu-miR-758-3p mmu-miR-362-5p mmu-miR-297a-5p mmu-miR-34b-5p mmu-miR-340-5p mmu-miR-124-3p mmu-miR-29a-3p mmu-miR-181b-5p mmu-miR-17-5p mmu-miR-26a-5p mmu-miR-29b-3p mmu-miR-9-5p mmu-miR-149-5p mmu-miR-29c-3p mmu-miR-30e-5p

microRNA set: GO0016126 sterol biosynthetic process
